Organism: Homo sapiens
Source: Enrichr library Cancer Cell Line Encyclopedia
Set type: genes highly expressed in a cancer cell line relative to other lines
Resource: https://portals.broadinstitute.org/ccle/home

Genes (221):
CACYBP, ZDHHC11, MGARP, GCSAM, TNFSF8, LUC7L2, SMPD3, ANKLE1, IGKV4-1, CD22, KLRC3, IFNLR1, CCDC141, FANCA, PYHIN1, RHOBTB2, NLRC3, TLR10, SND1-IT1, RP11-165H20.1, BEND4, TAGAP, KLHL18, STAP1, TMEM11,
LOC100506762, CUL1, FAM81A, TRPM7, PRRC2C, METTL13, AICDA, GPLD1, TCF3, TRBC2, CD79A, IGLL1, R3HCC1L, FCRLA, SHCBP1L, KLRC4, ADORA2A, CARMIL2, MEF2D, LOC100216546, CDC42, SAFB, NFATC1, KATNAL2, CCDC142,
CLDN23, PDZRN4, TLR9, TRMT10A, ZNF696, FAM167A-AS1, MAP2K3, BEST3, EPM2A, RASAL1, TONSL, KLHL6, N4BP3, IRF8, DOK3, DDX18, LOC100130458, USP22, CXCR5, TCL1A, TXLNB, ANKRD36BP2, ELL3, RUBCNL, RGS13,
SRRT, HVCN1, TRDV3, FCGR2B, RPRD2, TDRD6, LCK, ZNF831, CARD11, RRN3P2, LOC100128751, LOC283038, LOC400958, LAX1, SETD1A, LRRC14, RBM33, VPREB3, JCHAIN, CNOT4, EDRF1, IGKC, LRRK1, CRHBP, S100Z,
MDS2, NOM1, CD72, NLRP14, DTX1, ANP32A-IT1, ZNF749, LOC100507616, CD52, PVRIG, AKAP10, RABGAP1L, NAPSA, SH2B2, RNF144B, ESR2, VNN2, CNTN5, HLA-DOB, DCAF1, NFKBID, DNHD1, TLR7, ZNF101, LOC100506797,
SPIB, PRPF3, ABCA6, MS4A1, PRDM15, SIT1, CYBB, NUDT17, BMP3, BACH2, LSP1, E2F2, ADAM30, FCRL2, ACSF3, KBTBD8, CCDC110, HMGB4, POU2AF1, CD19, IGLV3-1, NLRP11, WDFY4, PRDM10, HEMGN,
POU2F2, IGHM, TRAJ41, PPP2R3B, CNR1, PRKY, LOC282997, ZNF107, SLAMF6, MIR600HG, SLC25A27, LOC100652917, CAMP, CBLL1, NLRP7, CAPSL, FCRL5, CSK, TNFRSF17, ACTRT2, RRN3P3, NIBAN3, SLC2A5, RECQL4, SNX22,
IGLV6-57, LOC100652912, CD84, CTRL, OR8B2, AFF2, TCL1B, CLEC2D, KIAA0040, LOC100287598, ZBTB49, CUX2, EML6, CPNE5, XK, MSR1, LOC100506660, ZNF252P-AS1, LINC02693, GGA2, OGG1, FCRL1, CD27, ATAD3B, LOC100506651,
LOC100505942, FIRRM, PSMA8, ZNF276, CD79B, POLR3C, LOC100507006, ZNF385B, BLK, DHX37, TERT, LOC400680, NAPSB, LOC100506302, RERE, ACY3, GPM6A, PKHD1L1, LOC100507266, LINC01553, SNHG4

Set: BL41 HAEMATOPOIETIC AND LYMPHOID TISSUE
